Organism: Xenopus laevis
Source: Gene Ontology annotations
Aspect: biological process
Evidence codes: ISS sequence or structural similarity

Genes annotated directly (1):
- fgf13.L (fibroblast growth factor 13 L homeolog): acts upstream of or within, ISS

GO term: positive regulation of voltage-gated sodium channel activity
Any process that activates or increases the frequency, rate or extent of voltage-gated sodium channel activity.
Identifier: GO:1905152
Synonyms: positive regulation of voltage gated sodium channel activity; positive regulation of voltage-dependent sodium channel activity; positive regulation of voltage-gated sodium ion channel activity; positive regulation of voltage-sensitive sodium channel; up regulation of voltage gated sodium channel activity; up regulation of voltage-dependent sodium channel activity
Parent terms: is a regulation of voltage-gated sodium channel activity; is a positive regulation of sodium ion transmembrane transporter activity; is a positive regulation of cation channel activity
